Organism: Homo sapiens
Source: miEAA, miRPathDB KEGG mature

microRNAs (37):
hsa-let-7b-5p, hsa-miR-105-5p, hsa-miR-124-3p, hsa-miR-1268a, hsa-miR-1268b, hsa-miR-143-3p, hsa-miR-181a-5p, hsa-miR-184, hsa-miR-196b-3p, hsa-miR-196b-5p, hsa-miR-200b-3p, hsa-miR-200c-3p, hsa-miR-203a-3p, hsa-miR-208b-3p, hsa-miR-219b-5p, hsa-miR-224-5p, hsa-miR-23b-3p, hsa-miR-29b-3p, hsa-miR-34c-5p, hsa-miR-429, hsa-miR-4471, hsa-miR-4632-3p, hsa-miR-4643, hsa-miR-4719, hsa-miR-488-5p,
hsa-miR-5089-3p, hsa-miR-550a-3p, hsa-miR-585-3p, hsa-miR-663a, hsa-miR-6786-3p, hsa-miR-6866-5p, hsa-miR-6875-5p, hsa-miR-708-5p, hsa-miR-7853-5p, hsa-miR-8059, hsa-miR-9-3p, hsa-miR-935

microRNA set: Gap junction
